GO term: glutamyl-tRNA(Gln) amidotransferase complex
Species: Arabidopsis thaliana
Database: Gene Ontology annotations
Description: A protein complex that possesses glutamyl-tRNA(Gln) amidotransferase activity, and therefore creates Gln-tRNA by amidating Glu-tRNA; usually composed of 3 subunits: A, B, and C. Note that the C subunit may not be required in all organisms.
Identifier: GO:0030956
Parent terms: is a intracellular protein-containing complex; is a catalytic complex
Aspect: cellular component
Evidence codes: IBA biological aspect of ancestor; IEA electronic annotation

Genes annotated directly (3):
- AT3G25660 (Amidase family protein): part of, IEA
- GATB (GLU-ADT subunit B): part of, IEA
- AT4G32915 (glutamyl-tRNA(Gln) amidotransferase subunit C): part of, IBA; IEA
